GO term: mannosyl-oligosaccharide 1,3-alpha-mannosidase activity
Species: Schizosaccharomyces pombe
Database: Gene Ontology annotations
Description: Catalysis of the hydrolysis of the alpha-(1->3) bonds of alpha-D-mannose residues in mannosyl-oligosaccharide.
Identifier: GO:0052768
Synonyms: 1,3-alpha-mannosyl-oligosaccharide alpha-D-mannohydrolase activity; alpha-1,3-mannosyl-oligosaccharide alpha-D-mannohydrolase activity
Parent terms: is a mannosyl-oligosaccharide mannosidase activity
Aspect: molecular function
Evidence codes: ISS sequence or structural similarity

Genes annotated directly (1):
- ams1 (alpha-mannosidase): enables, ISS (part of oligosaccharide catabolic process)
